Organism: Homo sapiens
Source: miEAA, GO Annotations indirect mature

microRNAs (52):
hsa-miR-4662a-3p hsa-miR-5585-3p hsa-miR-4709-5p hsa-miR-3153 hsa-miR-421 hsa-miR-367-5p hsa-miR-5688 hsa-miR-1267 hsa-miR-1248 hsa-miR-130a-5p hsa-miR-6868-3p hsa-miR-891a-3p hsa-miR-514a-5p hsa-miR-125a-3p hsa-miR-4717-3p hsa-miR-5698 hsa-miR-4668-5p hsa-miR-6501-5p hsa-miR-4423-5p hsa-miR-4778-3p hsa-miR-23c hsa-miR-21-5p hsa-miR-6754-3p hsa-miR-3135b hsa-miR-200c-5p
hsa-miR-23b-3p hsa-miR-155-5p hsa-miR-34a-5p hsa-miR-4430 hsa-miR-122-5p hsa-miR-3148 hsa-miR-6499-3p hsa-miR-412-3p hsa-miR-4714-5p hsa-miR-6733-5p hsa-miR-6739-5p hsa-miR-550a-3p hsa-miR-552-3p hsa-miR-550b-3p hsa-miR-143-5p hsa-miR-3664-5p hsa-miR-3652 hsa-miR-6837-3p hsa-miR-577 hsa-miR-23a-3p hsa-miR-1237-3p hsa-miR-5693 hsa-miR-495-3p hsa-miR-5003-3p hsa-miR-504-3p
hsa-miR-744-3p hsa-miR-324-5p

microRNA set: S-methyl-5-thioadenosine phosphorylase activity (GO:0017061)
